Set: Regulation of Smooth Muscle Cell Apoptotic Process (GO:0034391)
Species: Homo sapiens
Database: Enrichr library GO Biological Process 2026
Set type: genes annotated to a Gene Ontology biological process
Resource: http://www.geneontology.org/

Genes (17):
APOH, BAG1, CDKN2A, DIPK2A, ESR1, FOXO1, GRIA4, IFNG, IGF1, IL12A, IL12B, LRP6, LYPD3, MAP2K5, MAPK7, SIRT1, STUB1
